GO term: positive regulation of low-density lipoprotein particle receptor catabolic process
Species: Sus scrofa
Database: Gene Ontology annotations
Description: Any process that activates or increases the frequency, rate or extent of the chemical reactions and pathways resulting in the breakdown of low-density lipoprotein particle receptors.
Identifier: GO:0032805
Synonyms: positive regulation of low-density lipoprotein receptor breakdown; positive regulation of low-density lipoprotein receptor catabolic process; positive regulation of low-density lipoprotein receptor catabolism; positive regulation of low-density lipoprotein receptor degradation; up regulation of low-density lipoprotein receptor catabolic process; up-regulation of low-density lipoprotein receptor catabolic process
Parent terms: is a regulation of low-density lipoprotein particle receptor catabolic process; is a positive regulation of protein catabolic process; is a positive regulation of receptor catabolic process
Regulates: positively regulates low-density lipoprotein particle receptor catabolic process
Aspect: biological process
Evidence codes: IEA electronic annotation

Genes annotated directly (2):
- PCSK9 (proprotein convertase subtilisin/kexin type 9): involved in, IEA
- APOE (apolipoprotein E): involved in, IEA
